Organism: Homo sapiens
Source: GenCC gene-disease validity submissions

Genes (1):
- CHCHD10 (coiled-coil-helix-coiled-coil-helix domain containing 10): strong (autosomal dominant, Genomics England PanelApp); limited (autosomal dominant, Labcorp Genetics (formerly Invitae)) PMID:9324076 PMID:25193783; supportive (autosomal dominant, Orphanet) PMID:25193783

Disease: autosomal dominant mitochondrial myopathy with exercise intolerance
Identifier: MONDO:0014532
